NDR2 (serine/threonine kinase 38 like)
Homo sapiens, KEA3, The Kinase Library library

Content: substrates predicted from peptide-array kinase motifs

Predicted substrates (754):
LIPE, SLC2A10, SRSF6, EP300, IWS1, NHSL1, CDK13, PRPF40A, CNKSR1, SMARCC1, FIP1L1, PALLD, KANK3, NSRP1, RNF180, PAK4, MYO15B, KATNIP, PDS5A, FBXO42, CDKL5, RASAL3, ARAF, LYAR, WWC3,
KIF27, PRPF38B, ARHGAP39, SCFD1, ARHGEF11, HRC, ITCH, FGA, KDF1, DYRK1A, SYTL5, TASOR, DRD4, BCAM, AP2A2, SYNRG, DSN1, WARS1, WNK4, ADAM22, ATL1, SNTB2, PRRC2B, GIGYF2, GPATCH2,
SYDE1, DISP2, MAST4, EYA1, ARID4A, NCKAP5L, CORO7, TNFAIP3, LTBP1, RAB11FIP1, RARA, IRAG2, RTKN, CLASP1, SHC3, NFXL1, USP6NL, DLGAP5, GOLGA5, PITPNC1, SEPTIN1, PRKCB, FUS, ABLIM3, CNOT3,
CCDC9, BMAL1, USP34, RPL36AL, ALYREF, MAP4K1, GRIN1, RICTOR, ARID1A, PLXNB1, FAM117A, RBAK, UVRAG, ZNF219, IRX2, BCLAF3, PIK3R4, URB1, E2F8, CAPN2, ZNF267, TACC2, CHAMP1, RBM34, PCNX1,
GPRIN1, ZNF609, SRSF1, HIVEP3, CACNA1E, PATZ1, PDLIM4, HNRNPL, PPARGC1B, TJP2, ZSWIM8, RET, RBM12B, PPP1R10, KRABD3, CHGB, CBX5, SASH1, SAP30L, PI4KB, DIDO1, RREB1, SENP7, PDGFRB, ARHGAP29,
CUX1, UQCRC2, CBFA2T2, XPO1, RC3H2, PIP5K1C, MYO18B, FAM117B, DLG5, ANKS1A, EHBP1, SGK3, ARHGAP22, VPS13C, MPRIP, CNOT12, CIC, LARP7, MYO5A, UVSSA, TLCD2, MLLT3, MTMR7, VANGL1, CTDP1,
RIMS2, REPS1, PPFIBP1, WNK1, DHX38, PPM1J, ATP10D, WIPF1, ATXN7L2, WDR43, EEIG2, CENPA, FBXW11, NAV3, CALD1, EDC3, HMGXB4, MEX3D, RUBCN, DGKZ, RALGAPA2, ERC1, MAST2, FRS2, LIMD1,
SETD5, RAB3IP, ADCY5, PHF3, WAC, VPS50, TMEM200A, RPL24, RARG, DLC1, ZNF787, ITPKB, RIPK1, F2RL1, FRMD4B, FKBP15, MAP3K5, PELP1, TBC1D15, RBBP8, PHC3, EOMES, DCUN1D4, TGM1, PREP,
PXN, NFIC, CHCHD6, SLF2, AFAP1, ZMYM3, RAB11FIP2, CUL7, PALM2AKAP2, DOCK7, AKAP8, CRACD, NKD2, FOXO1, SMTNL2, RPL36A-HNRNPH2, RTTN, ANAPC1, SMCHD1, ATOSB, YJU2B, CSNK1G1, KANK1, ZSCAN5B, IRS1,
MLPH, WIPF2, KIF23, PARD3B, SPIN1, XRN2, RBMX, ARHGAP32, HOXD9, PYGO2, SART1, CCDC120, GIT2, BCAP31, LMO7, OSBP, BOD1L1, WDR7, RAPH1, ILDR1, DEPDC5, PDE3A, ANO6, KCTD3, RAP1GAP,
MKI67, MYBL1, PLXDC2, PTPN23, CCDC80, CAPN1, PLEKHA6, IRS4, TPI1, BRAF, TARS1, RPL3, PPP1R14B, GRK7, TNS1, KHDRBS1, MYH14, PDLIM2, CTDSPL2, PCLO, MAPT, CDKN1A, IRS2, CRY1, YBX2,
NIPBL, WWTR1, TEX2, NCOA6, DVL3, MYBBP1A, NYAP2, CD6, LATS1, NAV2, CCNT1, RNF111, DAAM2, PPP1R26, TTN, CDK5RAP2, SOX13, TOP3A, PAG1, DST, ESR2, SPECC1L, AMOT, PROB1, PPFIA2,
BCL7A, RPL13, ALPK3, RUNX1T1, LURAP1, EPB41L4A, ZNF687, CBFA2T3, CREBBP, SH3KBP1, CWF19L2, TBC1D2B, NCOA1, RSBN1, SKP2, MATR3, IER3, PRKAB1, RAB40C, KIF7, INCENP, MAP3K9, ADAM15, SAMD9, KIF14,
API5, AHNAK, ADCYAP1R1, RECQL4, SMARCA4, SIPA1L1, SORBS2, SAMD4A, KRT19, MTF2, PCF11, LYSMD4, ZC3H11B, GLCCI1, PLCB3, CKAP4, CHD6, ZNF148, RBMXL1, KMT2D, HEXIM1, ZNF281, NFIX, BEGAIN, HNRNPA1,
FHIP1B, DDX54, CTR9, COMMD3-BMI1, GPBP1L1, HLCS, NUMA1, MCM9, ATRX, ARHGEF12, NFATC3, PHF8, BCAS1, PURB, PLEC, MAGEA1, SRGAP3, DNAJB14, OTUD4, EHBP1L1, ZNF318, BMI1, RALGPS2, SYNPO, PITPNM1,
FLNA, HAUS8, FOS, ZNF777, CHD2, ASPM, RPRD2, UBA1, USP24, CARMIL1, STAT2, DHX34, TATDN2, PRP4K, PDE3B, SVIL, NOS3, DSP, PLCD3, ZNF397, CAMSAP3, MYCBP2, GARRE1, ATF7IP, CECR2,
DDX10, USP20, MAP7D1, MYO1F, BIVM, BIRC6, SF1, TCP11L1, AQP8, TGFB1I1, PARP10, AP3B1, EGFR, DNMT1, RTN4, NEDD9, TBC1D30, OCLN, STARD13, RMDN3, LRFN4, RGS3, E2F3, ASAP1, BCR,
FOXO4, NUMBL, IRF2BP2, LARP4B, ARHGAP4, GIGYF1, VIRMA, PCNX3, STRIP1, HDGFL2, MEX3B, MTMR2, SCAF1, GPBP1, URI1, RAP1B, TSSC4, RBM17, GRWD1, NGEF, ESR1, CIT, CEP170, SNIP1, ANK2,
NCOR1, RBM33, RHOA, ZFC3H1, PDCD4, CAAP1, RGS19, DVL1, KIAA1671, EPC1, PRKDC, DENND4A, BRD1, RALGAPB, ARHGEF17, IST1, SH3RF3, DMWD, RBM6, ARVCF, IBTK, KAT5, SH3RF1, MDM2, TNRC6B,
SLC39A7, SAMHD1, PLPP7, MAP3K1, HEXD, EXOC3L2, MVD, METAP2, WASHC2C, SHROOM2, MED1, BAIAP2L2, CGNL1, ZFR, TTC39A, SHC1, LRRFIP1, KRCC1, CDC25A, ARHGAP21, RASL12, FLII, CFTR, GLI3, SGO2,
SRRM2, PRDM2, CHERP, INTS3, IRX5, ETV6, TTC14, PLEKHA5, MAST1, HTT, ALOX5, RNF208, BCOR, NUMB, RAB11FIP3, LIN9, PPP1R8, CLK4, IL1RAP, PDCD11, DENND2B, ARHGAP15, PPP6R3, MBD1, SAMSN1,
FRMD4A, ZC3H13, SAMD4B, ARID3A, ZC3H11A, DNAJC21, PDE8A, PFKFB2, CCDC86, HIVEP2, LRRC41, SRRM1, PHIP, ATG16L2, MGA, SUPT16H, ARID5A, C2CD3, CASR, SCAF11, GLI1, PHF2, AFDN, EIF5B, CASKIN2,
NOLC1, ZBTB48, SLC4A4, SCML4, NOP2, EPS8L1, HSD17B11, CLEC16A, SPTBN1, CCNYL1, FOXO3, ERMP1, RANBP2, ANP32A, ADD3, REPS2, TIAM1, TUT1, STXBP5, ULK1, SRCIN1, SPAST, SCYL1, METTL3, STAG3,
TRIM17, BABAM1, LCP2, NEO1, TRIM3, PRR36, SHROOM3, MCRIP2, ZRSR2, GAS2L1, NSMCE3, GSDMD, SIN3A, RNF169, BCAS3, CAMSAP1, PPP1R18, GGCT, SLBP, SACK1G, MYO5B, ZNF622, MLLT6, SBNO1, AMOTL1,
BMP2K, BEND3, DIXDC1, ABTB3, MICAL3, SMC4, TANC2, NHSL3, WNK3, POM121C, SNRK, GPS1, PTDSS1, CEP170B, FANCD2, MN1, RSF1, MAP3K4, MPIG6B, RGL2, SIN3B, ALKBH5, GAS7, BAHD1, YAP1,
PIANP, SETD2, SUN2, FAAP100, LARP1, RAB3IL1, POLR3C, FAM50A, MACF1, HSPA1B, TTC28, SASH3, MED14, TESK2, CLEC14A, CRACR2B, EFNB3, LDB1, TP53RK, TRPS1, LASP1, PHF14, ARHGAP11A, SCAP, SENP3,
RAPGEF1, EMG1, BUB1B, ITPRID2, LARP1B, KIF1C, LIMCH1, SLC18B1, AKAP12, AMPH, DOCK6, MCM3, PPP1R14A, PRKD1, ORAI1, POM121, SRRM3, TCOF1, EBAG9, RPP30, SAP30, PRCC, RRN3, MCOLN2, SLC7A2,
TCF20, ICAM3, TRAPPC12, EEPD1, LSM11, TRAF7, SNRPA, PRRT3, SPIRE2, RECQL5, PAK6, CAMSAP2, SYNPO2L, CDCA2, MAP3K10, AEBP2, ABL1, ZC3HAV1, DCLK2, PCGF6, JADE2, GTF2F1, PKP1, TOP2B, ARFGEF3,
PHLDB1, CIZ1, TMEM237, PNPO, AHNAK2, GSK3A, RPL36A, BTK, MIER1, HSPA1A, NFX1, BLM, APTX, CTNNB1, WASHC2A, TOP2A, SCN1A, SERBP1, ARHGAP25, LRRFIP2, CREBZF, RFX5, PHF20, CRYBG3, PIP5K1A,
CP, UPF3A, SPI1, LTB4R, PDLIM5, UBE2O, FBXO41, RERE, CHD4, FAM193A, KDM3A, HTATSF1, PLEKHO2, SHE, NCBP1, CDC25B, DMXL2, GPATCH8, BUD13, SHROOM1, FAM135A, TAF15, MYLK, NUDC, UTP18,
CARMIL2, NCAPH2, CHD8, GLI2
